# pu1

Organism: Homo sapiens
Source: Harmonizome dataset GeneRIF Biological Term Annotations
Set type: biological term
Association: gene-biological term associations from literature-supported statements describing functions of genes
Measurement: association by literature curation

Genes (100):
PML, IRF8, IL3, RUNX1, CORO1A, ZNF300, DNMT3B, GATA1, CYBB, HK3, MT1A, SKI, RAN, IL33R, NFKB1, IKZF1, CEBPE, FCGR1A, PTGIR, MIR17HG, ISG15, NF1, CSF1R, MYC, TRIM33,
CEBPA, RUNX3, HTT, IL9, GPX1, H3-4, ETS1, RARA, ETS2, MME, GATA2, JAK2, IFNG, MMP14, PPARG, RUNX2, KMT2A, TLR2, SPI1, IRF4, IL32, CLEC4G, MECP2, IRF2, CD68,
NCF4, SIN3A, DAPK2, SPIB, PRG2, DEFA1, TGFB1, TNFRSF11A, SP1, IL9R, HPGDS, SP3, IL18, IFNB1, CASP3, CEBPB, NFATC1, TGFBI, B2M, PARG, ID2, CLEC5A, NR3C1, JUN, IRF3,
TET2, MIR155, TNFSF10, IL1B, LIMD1, CHD4, HNRNPK, TREM1, MAFB, PTPN6, PRKCD, HDAC1, BCL6, FCER2, MECOM, ANXA1, LY96, ITGB2, VAV1, STAT1, ITGAM, TAL1, BPI, TLR4, NUP153
